# relaxation of smooth muscle (GO:0044557)

Organism: Homo sapiens
Source: miEAA, GO Annotations indirect mature

microRNAs (44):
hsa-miR-1-3p, hsa-miR-1305, hsa-miR-146a-3p, hsa-miR-1825, hsa-miR-185-5p, hsa-miR-190a-3p, hsa-miR-199a-5p, hsa-miR-199b-5p, hsa-miR-3135a, hsa-miR-3148, hsa-miR-3150b-3p, hsa-miR-3161, hsa-miR-3606-3p, hsa-miR-3622a-5p, hsa-miR-3924, hsa-miR-3978, hsa-miR-410-3p, hsa-miR-4282, hsa-miR-4423-3p, hsa-miR-4668-3p, hsa-miR-4683, hsa-miR-4699-3p, hsa-miR-4766-5p, hsa-miR-4775, hsa-miR-4784,
hsa-miR-494-3p, hsa-miR-500a-5p, hsa-miR-501-5p, hsa-miR-5011-5p, hsa-miR-507, hsa-miR-512-3p, hsa-miR-513a-3p, hsa-miR-513c-3p, hsa-miR-557, hsa-miR-5582-5p, hsa-miR-5693, hsa-miR-590-3p, hsa-miR-599, hsa-miR-6124, hsa-miR-6822-3p, hsa-miR-6847-5p, hsa-miR-6888-5p, hsa-miR-760, hsa-miR-8057
